Gene set: MP_ABNORMAL_SUBSTANTIA_NIGRA_MORPHOLOGY
Species: Mus musculus
Database: MSigDB 2026.2.Mm, Mammalian Phenotype Ontology
Description: any structural anomaly of the layer of grey substance that separates the posterior parts of the cerebral peduncles (tegmentum mesencephali) from the anterior parts; it normally includes a posterior compact part with many pigmented cells (pars compacta) and an anterior reticular part whose cells contain little pigment (pars reticularis)
Exact source: MP:0000836

Members (18):
- Nr4a2 (nuclear receptor subfamily 4, group A, member 2)
- Hipk2 (homeodomain interacting protein kinase 2)
- Gpr37 (G protein-coupled receptor 37)
- Esr2 (estrogen receptor 2 (beta))
- Trappc9 (trafficking protein particle complex 9)
- Pitx3 (paired-like homeodomain transcription factor 3)
- Prkn (parkin RBR E3 ubiquitin protein ligase)
- Vps35 (VPS35 retromer complex component)
- Spp1 (secreted phosphoprotein 1)
- Park7 (Parkinson disease (autosomal recessive, early onset) 7)
- Hyou1 (hypoxia up-regulated 1)
- Ppargc1a (peroxisome proliferative activated receptor, gamma, coactivator 1 alpha)
- Cntnap4 (contactin associated protein-like 4)
- Pla2g6 (phospholipase A2, group VI)
- Il6 (interleukin 6)
- Kcnj6 (potassium inwardly-rectifying channel, subfamily J, member 6)
- Adh7 (alcohol dehydrogenase 7 (class IV), mu or sigma polypeptide)
- Hdc (histidine decarboxylase)
